Organism: Homo sapiens
Source: Comparative Toxicogenomics Database

Marker or mechanism genes (305):
- SUCLG1: PMID 21364753
- WWOX: PMID 17575124
- MSX1: PMID 16367923
- CEBPB: PMID 34973135
- TRAP1: PMID 21364753
- ALDH1A3: PMID 16367923
- CDK4: PMID 21628965
- CNPY2: PMID 21364753
- TNFSF9: PMID 16367923
- CCND1: PMID 21628965
- EPHX3: PMID 16367923
- SNAI1: PMID 16367923
- HOTAIR: PMID 26384301
- SOX9: PMID 36914835
- TRIM49C: PMID 36914835
- DPYD: PMID 15837757, 17089033, 18652704
- TWIST1: PMID 19806464
- CA2: PMID 15378696
- NOTCH2: PMID 30670679
- SERPINA1: PMID 15378696
- ITGA5: PMID 17786296
- CPSF1: PMID 21364753
- TUBA1C: PMID 19424620
- PPP2R1A: PMID 21364753
- IL6R: PMID 16367923
- PGAM1 (phosphoglycerate mutase 1): PMID 15378696
- GAST: PMID 15492468
- AKR1C3: PMID 19424620
- ACE: PMID 18059164
- RRP9: PMID 21364753
- DNMT3B: PMID 21458988
- IGFBP3: PMID 16367923
- MIA: PMID 16367923
- DNMT1: PMID 17571247, 21458988
- RBP1: PMID 16134180, 16367923
- CYP2A6: PMID 12115524, 21364592
- CST7: PMID 16367923
- PRDX5: PMID 19424620
- ID4: PMID 16367923
- WDR46: PMID 21364753
- NOS3: PMID 16367923
- MIR22HG: PMID 30670679
- URM1: PMID 21364753
- RUNX3: PMID 16367923
- MMP7: PMID 25847246
- IL1B: PMID 15492468, 19584167, 22414649
- RORA: PMID 16367923
- UMPS: PMID 16912530, 17089033, 18652704
- PPIC: PMID 16367923
- RPS26: PMID 21364753
- HRH4: PMID 22363581
- ABT1: PMID 21364753
- BMP7: PMID 16367923
- CLDN3: PMID 16367923
- MLF1 (myeloid leukemia factor 1): PMID 16367923
- AHR: PMID 12107286
- ADRB2: PMID 17003101
- EEF1A2: PMID 16367923
- POLR3K: PMID 21364753
- MBD3L2: PMID 16367923
- MTSS1: PMID 16367923
- GREM1: PMID 16367923
- MMP10: PMID 22285823
- KLF6: OMIM 613659
- CA1: PMID 15378696, 19424620
- ULBP2: PMID 16367923
- CLCN3: PMID 21364753
- CHEK2: PMID 21364753
- RANBP10: PMID 21364753
- KISS1R: PMID 16367923
- MUTYH: OMIM 613659
- ATM: PMID 26098866
- RAD23A: PMID 21364753
- MT2A: PMID 14503839
- IL32: PMID 25279216
- SMAD4: PMID 21105199
- IDH3B: PMID 21364753
- APC: OMIM 613659
- BNIP3 (BCL2 interacting protein 3): PMID 16367923
- AREG: PMID 15723263, 15940630, 16367923
- TPM3: PMID 15378696
- CLN3: PMID 21364753
- SOD2: PMID 10853026, 14503839, 19424620, 25279216
- GSTP1: PMID 21133646, 21364753
- FYN: PMID 16367923
- GMPR2: PMID 15378696
- BAP1: PMID 25231345, 26719535
- ALDOB: PMID 19424620
- FCGBP: PMID 16367923
- HRAS: PMID 11397402, 26558449
- RELA: PMID 34973135
- EGFR (epidermal growth factor receptor): PMID 15723263, 21173787, 22042947
- EEF1A1 (eukaryotic translation elongation factor 1 alpha 1): PMID 19424620
- PSCA: PMID 18488030, 26098866
- PUS1: PMID 21364753
- CCAT1: PMID 26752646, 31945315
- ZNF559: PMID 16367923
- HSPA8: PMID 15378696
- CDKN2D: PMID 16367923
- HNRNPL: PMID 21364753
- TIMP3: PMID 16367923
- FGG: PMID 19424620
- POLR1H: PMID 16609701
- PRPF19: PMID 21364753
- TNF: PMID 15201584, 1733439
- LINC00852 (long independently transcribed non-coding RNA 852): PMID 35088190
- MET: PMID 22042947, 22729845
- ALB: PMID 19424620
- MRPL13 (mitochondrial ribosomal protein L13): PMID 21364753
- RBP4: PMID 16367923
- CD44 (CD44 molecule (IN blood group)): PMID 21471434
- PPARG: PMID 15492468, 19140230
- RARRES1: PMID 16134180
- FILIP1: PMID 16367923
- IL1RN: OMIM 613659
- KRT8: PMID 15378696
- HDAC3: PMID 34973135
- RPS21: PMID 21364753
- DCBLD2: PMID 18314483
- ANXA5: PMID 16367923
- ACTC1: PMID 19424620
- JUN: PMID 17355264
- ICAM2: PMID 16367923
- TYMS: PMID 15837757, 18505590, 18652704, 19020767
- TFAP2C: PMID 16367923
- DES: PMID 19424620
- AFP: PMID 23382965
- EXOSC5: PMID 21364753
- PRR5-ARHGAP8: PMID 25279216
- CDH1: PMID 10072428, 12588804, 19168852, 19184424, 24816253
- MAPK8: PMID 18593901
- RGS2 (regulator of G protein signaling 2): PMID 16367923
- PTPRG: PMID 17963294
- RPL15: PMID 21364753
- AURKB: PMID 15993841
- NAXD: PMID 21364753
- RHOA: PMID 15448013, 24816253, 24816255, 36914835
- FHIT (fragile histidine triad diadenosine triphosphatase): PMID 12958204
- NDUFA2: PMID 21364753
- EBI3: PMID 16367923
- STAT3: PMID 23382965
- ECHS1: PMID 19424620
- ERCC2: PMID 17009404
- APOA1: PMID 15378696, 19424620
- PPIA: PMID 19424620
- ARFGAP2: PMID 21364753
- GKN1: PMID 15378696
- COPS7A: PMID 21364753
- NDUFS1: PMID 21364753
- CAV1: PMID 16367923
- LINC01091 (long independently transcribed non-coding RNA 1091): PMID 35674868
- KISS1: PMID 16367923
- HSPB1: PMID 19424620
- WIF1: PMID 16367923
- BID: PMID 15095271
- MRPS18B (mitochondrial ribosomal protein S18B): PMID 21364753
- MARK1: PMID 16367923
- TP53: PMID 22484628, 24816253
- FAM168A: PMID 21364753
- IGFBP7: PMID 16367923
- AGTR2: PMID 18059164
- PLCE1: PMID 20729852
- CASP10: OMIM 613659
- ZNF160: PMID 19424620
- PRKCB: PMID 17003101
- FST: PMID 16367923
- ARHGAP5: PMID 36914835
- FSD1: PMID 16367923
- FADS1: PMID 16367923
- PRNP (prion protein (Kanno blood group)): PMID 17387271
- CDKN2A: PMID 16367923
- DDB1: PMID 21364753
- PTGS2: PMID 10404093, 17003101, 17224647, 22385256
- TNFRSF9: PMID 25279216
- ARID1A: PMID 22037554, 22484628, 24816253
- IRS2: PMID 16367923
- FGD5 (FYVE, RhoGEF and PH domain containing 5): PMID 34427968
- SLC1A2: PMID 21471434
- NT5E: PMID 16367923
- MRPS11 (mitochondrial ribosomal protein S11): PMID 21364753
- PDHA1: PMID 21364753
- CD274: PMID 16530813
- RXRB: PMID 21364753
- ALOX5: PMID 20061081
- NOP56: PMID 21364753
- IL6: PMID 23593346
- CHD4 (chromodomain helicase DNA binding protein 4): PMID 35362730
- SREBF2: PMID 21364753
- FAT4: PMID 22484628
- REG4 (regenerating family member 4): PMID 17237819
- RPS6: PMID 21364753
- PTPA: PMID 21364753
- SYMPK: PMID 21364753
- ENO1: PMID 15378696
- CTNNA2 (catenin alpha 2): PMID 24816253
- SNRPB: PMID 21364753
- XRCC1: PMID 22452940
- PLIN2 (perilipin 2): PMID 16367923
- ING1: PMID 21364753
- MTHFR: PMID 18505952, 21347786
- F2R: PMID 16367923
- SPZ1: PMID 16367923
- NPM1: PMID 10619186
- CHFR: PMID 16367923
- TXNIP: PMID 35246762
- PREP: PMID 21364753
- THBD: PMID 16367923
- ALDH7A1: PMID 21364753
- MX1: PMID 16367923
- PLAU: PMID 16367923
- BOP1: PMID 21364753
- FBP1: PMID 22039417
- BDNF: PMID 16367923
- PTOV1: PMID 21364753
- PAX6 (paired box 6): PMID 16367923
- ERBB2: PMID 15640503, 21532492, 22042947
- BMP2: PMID 16314833
- HNF1B: PMID 39887605
- PLPP1: PMID 21364753
- SLC16A3: PMID 27224918
- SCRN1: PMID 16367923
- SELENBP1: PMID 15378696, 19424620
- PIGR: PMID 36914835
- SERBP1: PMID 21364753
- KLK10 (kallikrein related peptidase 10): PMID 17182177
- TBX3: PMID 16367923
- CDKN1A: PMID 14647439
- TYMP: PMID 18652704
- TAF15: PMID 21364753
- CDX2: PMID 35674868
- RARB: PMID 16134180
- ERCC1: PMID 21133646
- MAPK3: PMID 17003101
- APEX1: PMID 21364753
- RNF43: PMID 24816253
- M6PR: PMID 21364753
- SPRR2A: PMID 16367923
- MYC: PMID 17171786, 21173787
- KMT2C: PMID 22484628
- HOXA2: PMID 17786296
- KRAS: PMID 10874023, 11397402
- PRKAA1 (protein kinase AMP-activated catalytic subunit alpha 1): PMID 26098866
- PRKAB1: PMID 21364753
- LRRC3B: PMID 18757430
- RPS19: PMID 21364753
- ATP6V0D2: PMID 25279216
- ADRB1: PMID 17003101
- CDH2: PMID 16367923
- SERPINB2: PMID 16367923
- PIK3CA: PMID 22484628
- RASAL2: PMID 34826200
- PTPRF: PMID 21364753
- KMT2A: PMID 22484628
- MUC1: PMID 26098866
- ARL6IP5: PMID 22452940
- FGFR2: PMID 21173787, 21936542, 39919334
- FKBP2: PMID 21364753
- TMEM63A: PMID 21364753
- XRCC3: PMID 21347786
- ZNF593: PMID 21364753
- HSPD1: PMID 15378696, 19424620
- PHB1: PMID 15378696, 21364753
- HMOX1 (heme oxygenase 1): PMID 14647439, 22490514
- PYCARD (PYD and CARD domain containing): PMID 16367923
- PA2G4: PMID 21364753
- CKB: PMID 15378696
- GLI3 (GLI family zinc finger 3): PMID 24816253
- RPL18: PMID 21364753
- RPS15: PMID 21364753
- DPAGT1: PMID 21364753
- CCT7: PMID 21364753
- UBXN1: PMID 21364753
- MUC6: PMID 24816253
- SNX5: PMID 21364753
- MAPK1: PMID 17003101
- ZBTB20: PMID 22037551
- CDKN1B: PMID 15138205
- XAF1: PMID 17087954
- LGALS3: PMID 21750908
- CTSC: PMID 21364753
- CASP8: PMID 17450141
- ITGA8: PMID 17786296
- PLAGL1: PMID 16367923
- GATAD2A: PMID 35362730
- BIRC5: PMID 15993841
- NBAS: PMID 21364753
- HIKESHI: PMID 21364753
- ACAD8: PMID 21364753
- KRT20: PMID 15378696
- ZNF667-AS1: PMID 29707199
- MDM2: PMID 31945315
- MIR301B: PMID 35246762
- SERPINE1: PMID 16367923
- CXCL8: PMID 15492468, 15723263
- ZNF177: PMID 16367923
- MSLN: PMID 22644300, 35396937
- BLVRB (biliverdin reductase B): PMID 19424620
- CTSL: PMID 16367923
- GADD45A: PMID 15837757
- RPL13: PMID 21364753
- NDUFV1: PMID 21364753
- CST1 (cystatin SN): PMID 19463800
- IRF1: OMIM 613659
- BIRC2: PMID 14647439
- ECM1: PMID 31472228

Therapeutic target genes (12):
- AREG (amphiregulin): PMID 15723263, 15940630, 16367923
- BCL2L1 (BCL2 like 1): PMID 26401016
- CXCL8 (C-X-C motif chemokine ligand 8): PMID 15492468, 15723263
- DLC1 (DLC1 Rho GTPase activating protein): PMID 26401016
- EGFR (epidermal growth factor receptor): PMID 15723263, 21173787, 22042947
- GRHL2-DT (GRHL2 divergent transcript): PMID 33607219
- HBEGF (heparin binding EGF like growth factor): PMID 15723263
- HTR1A (5-hydroxytryptamine receptor 1A): PMID 21447133
- PPARG (peroxisome proliferator activated receptor gamma): PMID 15492468, 19140230
- TGFA (transforming growth factor alpha): PMID 15723263
- TNF (tumor necrosis factor): PMID 15201584, 1733439
- ZC3H12A (zinc finger CCCH-type containing 12A): PMID 15940630

Disease: Stomach Neoplasms
Identifier: MESH:D013274
